# synaptonemal complex assembly

Organism: Xenopus tropicalis
Source: Gene Ontology annotations
Aspect: biological process
Evidence codes: IBA biological aspect of ancestor; IEA electronic annotation; ISS sequence or structural similarity

The cell cycle process in which the synaptonemal complex is formed. This is a structure that holds paired chromosomes together during prophase I of meiosis and that promotes genetic recombination.

Genes annotated directly (5):
- hormad1 (HORMA domain containing 1): involved in, IBA
- tex11 (testis expressed 11): involved in, IBA
- c4h1orf146 (chromosome 4 C1orf146 homolog): acts upstream of or within, IEA | involved in, IBA
- trip13 (thyroid hormone receptor interactor 13): acts upstream of or within, ISS
- tex15 (testis expressed 15, meiosis and synapsis associated): involved in, IBA

Genes annotated directly: acts upstream of or within, IEA (4):
syce2, sycp1, syce1, syce3

Identifier: GO:0007130
Synonyms: synaptonemal complex formation
Parent terms: is a cellular component assembly; is a chromosome organization involved in meiotic cell cycle; is a synaptonemal complex organization; part of homologous chromosome pairing at meiosis
Child terms with annotated genes: lateral element assembly (1)
